# age related macular degeneration 1

Organism: Xenopus laevis
Source: Alliance of Genome Resources disease annotations
Evidence codes: IEA electronic annotation

An age related macular degeneration associated with polymorphism in the hemicentin gene (HMCN1) on chromosome 1q25.3-q31.1.

Associated genes (5):
- apob.L (apolipoprotein B L homeolog): implicated via orthology, IEA based on APOB (Hsa)
- apob.S (apolipoprotein B S homeolog): implicated via orthology, IEA based on APOB (Hsa)
- apoe.L (apolipoprotein E L homeolog): implicated via orthology, IEA based on APOE (Hsa)
- apoe.S (apolipoprotein E S homeolog): implicated via orthology, IEA based on APOE (Hsa)
- hmcn1.L (hemicentin 1 L homeolog): implicated via orthology, IEA based on HMCN1 (Hsa)

Identifier: DOID:0110014
Synonyms: age related maculopathy 1; ARMD1
Parent terms: is a age related macular degeneration
